Organism: Mus musculus
Source: CellMarker 2.0
Tissue: Muscle
Condition: normal

Marker genes (3):
- Sox5 (SRY (sex determining region Y)-box 5): experiment (PMID 33304744)
- Col2a1 (collagen, type II, alpha 1): experiment (PMID 33304744)
- Sox9 (SRY (sex determining region Y)-box 9): experiment (PMID 33304744, 34822771)

Cell type: Chondrocyte, Muscle
Cell Ontology: CL:0000138
Papers: Atlas of Musculoskeletal Stem Cells with the Soft and Hard Tissue Differentiation Architecture. Advanced science (Weinheim, Baden-Wurttemberg, Germany) 2020 (PMID 33304744) | Cell autonomous TGFβ signaling is essential for stem/progenitor cell recruitment into degenerative tendons. Stem cell reports 2021 (PMID 34822771)
